endoplasmic reticulum unfolded protein response
Danio rerio, FishEnrichr library Phenotype GeneRIF Predicted zscore

Set type: genes predicted for the term from their co-expression with genes already linked to it

Genes (63):
ybx1, caprin2, rock2a, ephb4b, gdf6a, rpl5a, myh9a, sox21a, paics, vdac2, zp3, metap2b, rps19, erp44, hells, trpm7, hars, znf503, rab11a, kdm2aa, wdr36, smyd5, ak2, myo1b, ajuba,
cct2, panx1a, rpl3, canx, gatm, pes1, pitpnaa, rpl36, slc2a10, cdk4, akt2, utp4, col18a1a, myh10, gpx4b, gspt1l, smyd1b, bmp15, fzd2, sec31a, col4a5, dtnba, nme2b.1, naca, ehd1b,
tars1, selenoh, ddx27, heatr1, ruvbl2, zp2.5, mt2, rpl22, enc3, ca15b, pwp2h, rtn4a, rpl22l1
